Gene list: EPI-1474-1 (RPS6KA3)
Species: Homo sapiens
Database: Harmonizome dataset NURSA Protein Complexes
Set type: protein complex
Association: protein-protein complex associations by identification of protein in complex recovered using IP-MS
Measurement: protein complex by immuno-precipitation followed by mass spectrometry

Genes (85):
- AACS (acetoacetyl-CoA synthetase)
- ACTG2 (actin gamma 2, smooth muscle)
- ACTL6A (actin like 6A)
- ACTR5 (actin related protein 5)
- AHCY (adenosylhomocysteinase)
- AHNAK2 (AHNAK nucleoprotein 2)
- ALPI (alkaline phosphatase, intestinal)
- ANKRD40 (ankyrin repeat domain 40)
- ANXA2 (annexin A2)
- ARID1A (AT-rich interaction domain 1A)
- BAZ2A (bromodomain adjacent to zinc finger domain 2A)
- CACNA2D1 (calcium voltage-gated channel auxiliary subunit alpha2delta 1)
- CALD1 (caldesmon 1)
- COP1 (COP1 E3 ubiquitin ligase)
- DCD (dermcidin)
- DLC1 (DLC1 Rho GTPase activating protein)
- DMAP1 (DNA methyltransferase 1 associated protein 1)
- DSG1 (desmoglein 1)
- DYNLL2 (dynein light chain LC8-type 2)
- EEF1A1 (eukaryotic translation elongation factor 1 alpha 1)
- EEF1G (eukaryotic translation elongation factor 1 gamma)
- EIF3C (eukaryotic translation initiation factor 3 subunit C)
- EIF4A2 (eukaryotic translation initiation factor 4A2)
- EME1 (essential meiotic structure-specific endonuclease 1)
- EXOSC2 (exosome component 2)
- EXOSC4 (exosome component 4)
- EXOSC5 (exosome component 5)
- FBXO30 (F-box protein 30)
- GPR141 (G protein-coupled receptor 141)
- HCFC1 (host cell factor C1)
- HNRNPU (heterogeneous nuclear ribonucleoprotein U)
- HSP90AB1 (heat shock protein 90 alpha family class B member 1)
- HSPA1B (heat shock protein family A (Hsp70) member 1B)
- HSPA1L (heat shock protein family A (Hsp70) member 1 like)
- HSPA2 (heat shock protein family A (Hsp70) member 2)
- HSPA5 (heat shock protein family A (Hsp70) member 5)
- HSPA6 (heat shock protein family A (Hsp70) member 6)
- HSPA8 (heat shock protein family A (Hsp70) member 8)
- HSPB1 (heat shock protein family B (small) member 1)
- INO80C (INO80 complex subunit C)
- INO80E (INO80 complex subunit E)
- IPO11 (importin 11)
- LAMA2 (laminin subunit alpha 2)
- LMNA (lamin A/C)
- LYZ (lysozyme)
- MUS81 (MUS81 structure-specific endonuclease subunit)
- NPM1 (nucleophosmin 1)
- NUCLEOLIN (nucleolin multifunctional protein)
- NUMA1 (nuclear mitotic apparatus protein 1)
- PABPC5 (poly(A) binding protein cytoplasmic 5)
- PAM (peptidylglycine alpha-amidating monooxygenase)
- PCBP3 (poly(rC) binding protein 3)
- RPL13 (ribosomal protein L13)
- RPL7 (ribosomal protein L7)
- RPL7A (ribosomal protein L7a)
- RPL9 (ribosomal protein L9)
- RPLP0 (ribosomal protein lateral stalk subunit P0)
- RPS3 (ribosomal protein S3)
- RPS4X (ribosomal protein S4 X-linked)
- RPS8 (ribosomal protein S8)
- RUVBL1 (RuvB like AAA ATPase 1)
- RUVBL2 (RuvB like AAA ATPase 2)
- SF3B2 (splicing factor 3b subunit 2)
- SMARCA5 (SNF2 related chromatin remodeling ATPase 5)
- SMARCC2 (SWI/SNF related BAF chromatin remodeling complex subunit C2)
- SMARCE1 (SWI/SNF related BAF chromatin remodeling complex subunit E1)
- TCOF1 (treacle ribosome biogenesis factor 1)
- TOP2A (DNA topoisomerase II alpha)
- TOP2B (DNA topoisomerase II beta)
- TP53BP1 (tumor protein p53 binding protein 1)
- TRIP12 (thyroid hormone receptor interactor 12)
- TUBA1C (tubulin alpha 1c)
- TUBA3E (tubulin alpha 3e)
- TUBB (tubulin beta class I)
- TUBB2A (tubulin beta 2A class IIa)
- TUBB4B (tubulin beta 4B class IVb)
- TUBB6 (tubulin beta 6 class V)
- TUBB7P (tubulin beta 7 pseudogene)
- UBE2O (ubiquitin conjugating enzyme E2 O)
- UBQLN1 (ubiquilin 1)
- UBQLN4 (ubiquilin 4)
- USP28 (ubiquitin specific peptidase 28)
- VIM (vimentin)
- WDR91 (WD repeat domain 91)
- YBX1 (Y-box binding protein 1)
